GO term: mesenchymal cell differentiation
Species: Canis lupus familiaris
Database: Gene Ontology annotations
Description: The process in which a relatively unspecialized cell acquires specialized features of a mesenchymal cell. A mesenchymal cell is a loosely associated cell that is part of the connective tissue in an organism. Mesenchymal cells give rise to more mature connective tissue cell types.
Identifier: GO:0048762
Parent terms: is a cell differentiation; part of mesenchyme development
Child terms with annotated genes: epithelial to mesenchymal transition (37); mesenchymal cell fate commitment (1); mesenchymal cell development (4); neural crest cell differentiation (46); mesenchymal cell differentiation involved in kidney development (3); cardiac endothelial to mesenchymal transition (1)
Aspect: biological process
Evidence codes: IEA electronic annotation; ISS sequence or structural similarity

Genes annotated directly (2):
- BMP7 (bone morphogenetic protein 7): involved in, IEA; ISS
- ZFP64 (ZFP64 zinc finger protein): involved in, IEA

Further genes annotated to more specific terms (77):
AKNA CHRD CORO1C CUL7 DDX17 DDX5 EDN1 EDNRA ENG ERBB4 FN1 FRZB GFAP GSC GSK3B HAND2 HAS2 HEY2 HEYL HIF1A HTR2B JAG1 KBTBD8 LOC479761 LOC609612
LRP6 MSX1 NOG NOLC1 NOTCH1 NRP1 NRP2 OSR1 OTUD5 PEF1 PHACTR4 SACK1D SEMA3A SEMA3B SEMA3C SEMA3D SEMA3E SEMA3F SEMA3G SEMA4A SEMA4B SEMA4C SEMA4D SEMA4F SEMA4G
SEMA5A SEMA5B SEMA6A SEMA6B SEMA6C SEMA6D SEMA7A SIX2 SLC39A10 SLC39A6 SMAD4 SNAI1 SNAI2 SOX10 SOX8 SOX9 SP6 TASOR TBX20 TCF21 TCOF1 TGFB1 TGFB2 TGFBR2 TGFBR3
TRIM28 WNT5A
